Organism: Xenopus laevis
Source: Gene Ontology annotations
Aspect: cellular component
Evidence codes: IEA electronic annotation

Genes annotated directly (2):
- chtf8.L (chromosome transmission fidelity factor 8 L homeolog): part of, IEA
- dscc1.L (DNA replication and sister chromatid cohesion 1 L homeolog): part of, IEA

GO term: Ctf18 RFC-like complex
A heptameric complex related to replication factor C, which loads the DNA polymerase processivity factor proliferating cell nuclear antigen (PCNA) onto DNA and plays a vital role in chromosome cohesion. In Saccharomyces the subunits are known as Ctf18p, Rfc2p, Rfc3p, Rfc4p, Rfc5p, Dcc1p, and Ctf8p.
Identifier: GO:0031390
Synonyms: Ctf18-RFC; Ctf18-RLC; RFC (Ctf18)
Parent terms: is a nuclear protein-containing complex; part of chromosome
